nphs1
Homo sapiens, Harmonizome dataset GeneRIF Biological Term Annotations

nephrosis 1, congenital, Finnish type (nephrin). This gene encodes a member of the immunoglobulin family of cell adhesion molecules that functions in the glomerular filtration barrier in the kidney. The gene is primarily expressed in renal tissues, and the protein is a type-1 transmembrane protein found at the slit diaphragm of glomerular podocytes. The slit diaphragm is thought to function as an ultrafilter to exclude albumin and other plasma macromolecules in the formation of urine. Mutations in this gene result in Finnish-type congenital nephrosis 1, characterized by severe proteinuria and loss of the slit diaphragm and foot processes.[provided by RefSeq, Oct 2009] (NCBI Entrez Gene Database, 4868)

Set type: biological term
Association: gene-biological term associations from literature-supported statements describing functions of genes
Measurement: association by literature curation

Genes (6):
- CD80 (CD80 molecule)
- KIRREL1 (kirre like nephrin family adhesion molecule 1)
- NPHS1 (NPHS1 adhesion molecule, nephrin)
- NPHS2 (NPHS2 stomatin family member, podocin)
- SIRPA (signal regulatory protein alpha)
- WT1 (WT1 transcription factor)
